Organism: Mus musculus
Source: Enrichr library MGI Mammalian Phenotype Level 4 2024
Set type: genes associated with a phenotype
Resource: http://www.informatics.jax.org/

Genes (16):
- Cgas (cyclic GMP-AMP synthase)
- Ddx60 (DExD/H box helicase 60)
- Dhx58 (DExH-box helicase 58)
- Hcfc2 (host cell factor C2)
- Ifi204 (interferon activated gene 204)
- Ifnb1 (interferon beta 1, fibroblast)
- Irf7 (interferon regulatory factor 7)
- Mavs (mitochondrial antiviral signaling protein)
- Peli1 (pellino 1)
- Sting1 (stimulator of interferon response cGAMP interactor 1)
- Trim13 (tripartite motif-containing 13)
- Trim35 (tripartite motif-containing 35)
- Usp18 (ubiquitin specific peptidase 18)
- Usp20 (ubiquitin specific peptidase 20)
- Zcchc3 (zinc finger, CCHC domain containing 3)
- Zdhhc1 (zinc finger, DHHC domain containing 1)

Set: Decreased Circulating Interferon-Beta Level MP:0008576
